Organism: Xenopus tropicalis
Source: Alliance of Genome Resources disease annotations
Further genes annotated only to more specific terms: 406
Evidence codes: IEA electronic annotation

Associated genes (267):
- acan: marker via orthology, IEA based on Acan (Rno)
- adamts13: marker via orthology, IEA based on Adamts13 (Rno)
- adarb1: implicated via orthology, IEA based on Adarb1 (Rno)
- adcyap1: marker via orthology, IEA based on Adcyap1 (Rno)
- adipoq (adiponectin, C1Q and collagen domain containing): marker via orthology, IEA based on ADIPOQ (Hsa)
- adora1: marker via orthology, IEA based on Adora1 (Rno)
- adora2a: marker via orthology, IEA based on Adora2a (Rno)
- adra1a: marker via orthology, IEA based on Adra1a (Rno)
- aif1l: marker via orthology, IEA based on Aif1 (Rno)
- akt1: marker via orthology, IEA based on Akt1 (Rno)
- amigo3 (adhesion molecule with Ig-like domain 3): marker via orthology, IEA based on Amigo3 (Rno)
- ankrd1: marker via orthology, IEA based on Ankrd1 (Rno)
- anp32b (acidic nuclear phosphoprotein 32 family member B): marker via orthology, IEA based on Anp32b (Rno)
- anxa1 (annexin A1 gene 1): implicated via orthology, IEA based on ANXA1 (Hsa) | marker via orthology, IEA based on Anxa1 (Rno)
- anxa1.3: implicated via orthology, IEA based on ANXA1 (Hsa) | marker via orthology, IEA based on Anxa1 (Rno)
- anxa2: marker via orthology, IEA based on Anxa2 (Rno)
- anxa5: marker via orthology, IEA based on Anxa5 (Rno)
- apaf1: marker via orthology, IEA based on Apaf1 (Rno)
- apcs.2: implicated via orthology, IEA based on Crp (Rno)
- apcs.3: implicated via orthology, IEA based on Crp (Rno)
- apex1: marker via orthology, IEA based on Apex1 (Rno)
- apoe: implicated via orthology, IEA based on APOE (Hsa) | marker via orthology, IEA based on Apoe (Rno)
- aqp1: marker via orthology, IEA based on Aqp1 (Rno)
- aqp4: marker via orthology, IEA based on Aqp4 (Rno)
- atg5: marker via orthology, IEA based on Atg5 (Rno)
- atg7: marker via orthology, IEA based on Atg7 (Rno)
- atm: marker via orthology, IEA based on Atm (Rno)
- atp2a1: marker via orthology, IEA based on Atp2a1 (Rno)
- atp2a2: marker via orthology, IEA based on Atp2a2 (Rno)
- bambi: marker via orthology, IEA based on Bambi (Rno)
- bax: marker via orthology, IEA based on Bax (Rno)
- bcan: marker via orthology, IEA based on Bcan (Rno)
- bcl2: marker via orthology, IEA based on Bcl2 (Rno)
- bdnf: marker via orthology, IEA based on Bdnf (Rno) | implicated via orthology, IEA based on BDNF (Hsa), Bdnf (Rno)
- becn1: marker via orthology, IEA based on Becn1 (Rno)
- bmp2: implicated via orthology, IEA based on Bmp2 (Rno)
- bmp4: implicated via orthology, IEA based on BMP4 (Hsa), Bmp4 (Rno)
- bnip3: marker via orthology, IEA based on Bnip3 (Rno)
- bnip3l: marker via orthology, IEA based on Bnip3l (Rno)
- brca2: marker via orthology, IEA based on Brca2 (Rno)
- c4bpa.2: marker via orthology, IEA based on Cr2 (Rno)
- capn1: implicated via orthology, IEA based on Capn1 (Rno)
- capzb: marker via orthology, IEA based on Capzb (Rno)
- casp1: implicated via orthology, IEA based on Casp1 (Rno), Casp12 (Rno) | marker via orthology, IEA based on Casp12 (Rno)
- casp3.2: implicated via orthology, IEA based on Casp3 (Rno)
- casp9: marker via orthology, IEA based on Casp9 (Rno)
- cav1: marker via orthology, IEA based on Cav1 (Rno)
- ccne1: marker via orthology, IEA based on Ccne1 (Rno)
- ccnh: marker via orthology, IEA based on Ccnh (Rno)
- ccr2: marker via orthology, IEA based on Ccr2 (Rno)
- cd274: marker via orthology, IEA based on Cd274 (Rno)
- cdc42: marker via orthology, IEA based on Cdc42 (Rno)
- cdk1: marker via orthology, IEA based on Cdk1 (Rno)
- cdk19: marker via orthology, IEA based on Cdk19 (Rno)
- cdkn1b: implicated via orthology, IEA based on Cdkn1b (Rno)
- cnr1: marker via orthology, IEA based on Cnr1 (Rno)
- cnr2: marker via orthology, IEA based on Cnr2 (Rno)
- crh: marker via orthology, IEA based on Crh (Rno)
- crh.2: marker via orthology, IEA based on Crh (Rno)
- crp.1: implicated via orthology, IEA based on Crp (Rno)
- crp.2: implicated via orthology, IEA based on Crp (Rno)
- csf3: implicated via orthology, IEA based on CSF3 (Hsa)
- ctss: marker via orthology, IEA based on Ctss (Rno)
- cttn: marker via orthology, IEA based on Cttn (Rno)
- cxcl10: marker via orthology, IEA based on Cxcl10 (Rno)
- cxcl2: marker via orthology, IEA based on Cxcl1 (Rno)
- cxcl9: marker via orthology, IEA based on Cxcl10 (Rno)
- cyba: marker via orthology, IEA based on Cyba (Rno)
- dab2 (Dab, mitogen-responsive phosphoprotein, homolog 2): marker via orthology, IEA based on Dab2 (Rno)
- dcc: marker via orthology, IEA based on Dcc (Rno)
- dmbt1l: marker via orthology, IEA based on Cd163 (Rno)
- dnajc27: marker via orthology, IEA based on Adcy3 (Rno)
- dusp1: marker via orthology, IEA based on Dusp1 (Rno)
- efnb2: marker via orthology, IEA based on Efnb2 (Rno)
- egfr (epidermal growth factor receptor): implicated via orthology, IEA based on Egfr (Rno)
- egr1 (early growth response 1): marker via orthology, IEA based on Egr1 (Rno)
- eif5a2: marker via orthology, IEA based on Eif5a (Rno)
- endog: marker via orthology, IEA based on Endog (Rno)
- ensa: marker via orthology, IEA based on Ensa (Rno)
- epha3: marker via orthology, IEA based on Epha3 (Rno)
- epha4: marker via orthology, IEA based on Epha4 (Rno)
- epha7 (EPH receptor A7): implicated via orthology, IEA based on Epha7 (Rno)
- epo: marker via orthology, IEA based on Epo (Rno) | implicated via orthology, IEA based on EPO (Hsa)
- epor (erythropoietin receptor): marker via orthology, IEA based on Epor (Rno)
- epx: marker via orthology, IEA based on Mpo (Rno)
- erbb3: marker via orthology, IEA based on Erbb3 (Rno)
- esr1: marker via orthology, IEA based on Esr1 (Rno)
- esr2 (estrogen receptor 2): marker via orthology, IEA based on Esr2 (Rno)
- f2: marker via orthology, IEA based on F2 (Rno)
- fadd: marker via orthology, IEA based on Fadd (Rno)
- fas: marker via orthology, IEA based on FAS (Hsa), Fas (Rno)
- faslg: marker via orthology, IEA based on FASLG (Hsa)
- fgf1: implicated via orthology, IEA based on FGF1 (Hsa), Fgf1 (Rno)
- fgf2: marker via orthology, IEA based on Fgf2 (Rno)
- fgfr2: marker via orthology, IEA based on Fgfr2 (Rno)
- fis1: marker via orthology, IEA based on Fis1 (Rno)
- fkbp1b: implicated via orthology, IEA based on Fkbp1b (Rno)
- flt1: marker via orthology, IEA based on Flt1 (Rno)
- fn1: implicated via orthology, IEA based on FN1 (Hsa)
- foxo3: marker via orthology, IEA based on Foxo3 (Rno)
- foxp3: marker via orthology, IEA based on Foxp3 (Rno)
- gap43: marker via orthology, IEA based on Gap43 (Rno)
- gapdh: implicated via orthology, IEA based on Gapdh (Rno)
- gdnf: implicated via orthology, IEA based on GDNF (Hsa) | marker via orthology, IEA based on Gdnf (Rno)
- ghsr: implicated via orthology, IEA based on Ghsr (Rno)
- gja1: implicated via orthology, IEA based on Gja1 (Rno)
- gjc2: marker via orthology, IEA based on Gjc2 (Rno)
- got2: marker via orthology, IEA based on Got2 (Rno)
- gper1: implicated via orthology, IEA based on Gper1 (Rno)
- gpx3: marker via orthology, IEA based on Gpx3 (Rno)
- grk6: marker via orthology, IEA based on Grk6 (Rno)
- gsta4: marker via orthology, IEA based on Gsta4 (Rno)
- hgf: marker via orthology, IEA based on Hgf (Rno) | implicated via orthology, IEA based on HGF (Hsa), Hgf (Rno)
- hif1a: marker via orthology, IEA based on Hif1a (Rno)
- hmgb1: marker via orthology, IEA based on Hmgb1 (Rno)
- hmox1: marker via orthology, IEA based on Hmox1 (Rno)
- hrh3: implicated via orthology, IEA based on Hrh3 (Rno)
- hsp90ab1: marker via orthology, IEA based on Hsp90ab1 (Rno)
- hspb1: marker via orthology, IEA based on Hspb1 (Rno)
- id2: marker via orthology, IEA based on Id2 (Rno)
- id3: marker via orthology, IEA based on Id3 (Rno)
- il10: marker via orthology, IEA based on Il10 (Rno)
- il18 (interleukin 18 gene 1): implicated via orthology, IEA based on Il18 (Rno)
- il1b: marker via orthology, IEA based on Il1b (Rno)
- il1r1: marker via orthology, IEA based on Il1r1 (Rno)
- il4r: marker via orthology, IEA based on Il4r (Rno)
- il6: marker via orthology, IEA based on IL6 (Hsa), Il6 (Rno) | implicated via orthology, IEA based on Il6 (Rno)
- irf1: marker via orthology, IEA based on Irf1 (Rno)
- irf5 (interferon regulatory factor 5): marker via orthology, IEA based on Irf5 (Rno)
- itih4: marker via orthology, IEA based on Itih4 (Rno)
- jak2: implicated via orthology, IEA based on Jak2 (Rno)
- jun: implicated via orthology, IEA based on Jun (Rno)
- kcnj10: marker via orthology, IEA based on Kcnj10 (Rno)
- kcnk2: implicated via orthology, IEA based on Kcnk2 (Rno)
- kdm6b: marker via orthology, IEA based on Kdm6b (Rno)
- kdr: marker via orthology, IEA based on Kdr (Rno)
- kdrl: marker via orthology, IEA based on Flt1 (Rno)
- kif3b: marker via orthology, IEA based on Kif3b (Rno)
- kmo: marker via orthology, IEA based on Kmo (Rno)
- lep (leptin): marker via orthology, IEA based on Lep (Rno)
- LOC100485189: marker via orthology, IEA based on KLK6 (Hsa)
- LOC100485347: marker via orthology, IEA based on KLK6 (Hsa)
- LOC100485927: marker via orthology, IEA based on Tlr2 (Rno)
- LOC100487533: marker via orthology, IEA based on KLK6 (Hsa)
- LOC100487769: implicated via orthology, IEA based on Crp (Rno)
- LOC100487834: marker via orthology, IEA based on Aqp4 (Rno)
- LOC100489587: implicated via orthology, IEA based on Crp (Rno)
- LOC100489659: implicated via orthology, IEA based on Crp (Rno)
- LOC100489750: implicated via orthology, IEA based on Crp (Rno)
- LOC100490829: implicated via orthology, IEA based on Crp (Rno)
- LOC100494645: implicated via orthology, IEA based on Crp (Rno)
- LOC100494743: implicated via orthology, IEA based on Icam1 (Rno)
- LOC100494903 (intercellular adhesion molecule 5): implicated via orthology, IEA based on Icam1 (Rno)
- LOC100496158: marker via orthology, IEA based on Gsta4 (Rno)
- LOC100496716 (interleukin-18): implicated via orthology, IEA based on Il18 (Rno)
- LOC100497748: implicated via orthology, IEA based on THBD (Hsa)
- LOC101730495: implicated via orthology, IEA based on Crp (Rno)
- LOC105946938: marker via orthology, IEA based on Il1b (Rno)
- LOC105948365: marker via orthology, IEA based on Il4r (Rno)
- LOC108644479: implicated via orthology, IEA based on Crp (Rno)
- LOC108644500: implicated via orthology, IEA based on Icam1 (Rno)
- LOC116408033: implicated via orthology, IEA based on IFNB1 (Hsa) | marker via orthology, IEA based on Ifnb1 (Rno)
- lrp1: implicated via orthology, IEA based on Lrp1 (Rno)
- lrp5: marker via orthology, IEA based on Lrp5 (Rno)
- lum: marker via orthology, IEA based on Lum (Rno)
- map1b: marker via orthology, IEA based on Map1b (Rno)
- map1lc3a: marker via orthology, IEA based on Map1lc3a (Rno)
- map2 (microtubule associated protein 2): implicated via orthology, IEA based on Map2 (Rno)
- mapt: marker via orthology, IEA based on Mapt (Rno)
- mdm2: marker via orthology, IEA based on Mdm2 (Rno)
- met: marker via orthology, IEA based on Met (Rno)
- mfn1 (mitofusin 1): marker via orthology, IEA based on Mfn1 (Rno)
- mfn2: marker via orthology, IEA based on Mfn2 (Rno)
- MGC108147: implicated via orthology, IEA based on Crp (Rno)
- mif (macrophage migration inhibitory factor): marker via orthology, IEA based on Mif (Rno)
- mmp2: marker via orthology, IEA based on Mmp2 (Rno)
- mmp9.2: marker via orthology, IEA based on Mmp9 (Rno)
- mpo: marker via orthology, IEA based on Mpo (Rno)
- mrc1: marker via orthology, IEA based on Mrc1 (Rno)
- mtor: implicated via orthology, IEA based on Mtor (Rno)
- myrf: implicated via orthology, IEA based on Myrf (Rno)
- napepld: marker via orthology, IEA based on Napepld (Rno)
- ncf2: marker via orthology, IEA based on Ncf2 (Rno)
- nefh: implicated via orthology, IEA based on Nefh (Rno)
- nefl: implicated via orthology, IEA based on Nefl (Rno)
- nefm: implicated via orthology, IEA based on Nefm (Rno)
- nfe2l2: implicated via orthology, IEA based on Nfe2l2 (Rno)
- nfkbia: marker via orthology, IEA based on Nfkbia (Rno)
- ngf: implicated via orthology, IEA based on Ngf (Rno)
- ngfr: marker via orthology, IEA based on Ngfr (Rno)
- nkx6-1: implicated via orthology, IEA based on Nkx6-1 (Rno)
- nlk: marker via orthology, IEA based on Nlk (Rno)
- nos1: marker via orthology, IEA based on Nos1 (Rno)
- nos2 (nitric oxide synthase 2): marker via orthology, IEA based on Nos2 (Rno)
- nos3: marker via orthology, IEA based on Nos3 (Rno)
- nox4: marker via orthology, IEA based on Nox4 (Rno)
- nqo1: marker via orthology, IEA based on Nqo1 (Rno)
- nrg1: implicated via orthology, IEA based on Nrg1 (Rno)
- ntf3: implicated via orthology, IEA based on NTF3 (Hsa)
- ntf4: marker via orthology, IEA based on Ntf4 (Rno)
- ntrk1: marker via orthology, IEA based on Ntrk1 (Rno)
- ntrk2: implicated via orthology, IEA based on Ntrk2 (Rno)
- ntrk3: marker via orthology, IEA based on Ntrk3 (Rno)
- olig2: implicated via orthology, IEA based on Olig2 (Rno)
- parp1: marker via orthology, IEA based on Parp1 (Rno)
- pdcd1: marker via orthology, IEA based on Pdcd1 (Rno)
- pdcd1lg2 (programmed cell death 1 ligand 2): marker via orthology, IEA based on Pdcd1lg2 (Rno)
- pde4d: marker via orthology, IEA based on Pde4d (Rno)
- pla2g2d: marker via orthology, IEA based on Pla2g2a (Rno)
- pon2: implicated via orthology, IEA based on Pon1 (Rno)
- ppard (peroxisome proliferator activated receptor delta): marker via orthology, IEA based on Ppard (Rno)
- ppargc1a: implicated via orthology, IEA based on Ppargc1a (Rno)
- ppp1cc (protein phosphatase 1, catalytic subunit, gamma isozyme): marker via orthology, IEA based on Ppp1cc (Rno)
- ppp1r15b: marker via orthology, IEA based on Ppp1r15a (Rno)
- prtn3: implicated via orthology, IEA based on Elane (Rno)
- pten: marker via orthology, IEA based on Pten (Rno)
- ptgs1: marker via orthology, IEA based on Ptgs1 (Rno)
- ptgs2: marker via orthology, IEA based on Ptgs2 (Rno)
- ptprz1: marker via orthology, IEA based on Ptprz1 (Rno)
- rad21: marker via orthology, IEA based on Rad21 (Rno)
- rara: marker via orthology, IEA based on Rara (Rno)
- rbmx: marker via orthology, IEA based on Rbmx (Rno)
- rela: implicated via orthology, IEA based on Rela (Rno)
- rgma: implicated via orthology, IEA based on Rgma (Rno)
- rhoa.2: marker via orthology, IEA based on Rhoa (Rno)
- rhoc: marker via orthology, IEA based on Rhoa (Rno)
- robo1: marker via orthology, IEA based on Robo1 (Rno)
- rpsa: marker via orthology, IEA based on Rpsa (Rno)
- ryr1: implicated via orthology, IEA based on Ryr1 (Rno)
- scn1a: implicated via orthology, IEA based on Scn3a (Rno)
- scn3a (sodium channel, voltage gated, type III alpha subunit): implicated via orthology, IEA based on Scn3a (Rno)
- serpinc1: implicated via orthology, IEA based on SERPINC1 (Hsa)
- shh: implicated via orthology, IEA based on Shh (Rno)
- siah1 (siah E3 ubiquitin protein ligase 1): implicated via orthology, IEA based on Siah1 (Rno)
- sigmar1: marker via orthology, IEA based on Sigmar1 (Rno)
- slc7a5: marker via orthology, IEA based on Slc7a5 (Rno)
- slit2 (slit guidance ligand 2): marker via orthology, IEA based on Slit2 (Rno)
- smurf1: marker via orthology, IEA based on Smurf1 (Rno)
- socs2: marker via orthology, IEA based on Socs2 (Rno)
- sod1: implicated via orthology, IEA based on SOD1 (Hsa)
- sox2: marker via orthology, IEA based on Sox2 (Rno)
- tacr1: implicated via orthology, IEA based on Tacr1 (Rno)
- tbp: marker via orthology, IEA based on Tbp (Rno)
- tert: implicated via orthology, IEA based on TERT (Hsa) | marker via orthology, IEA based on Tert (Rno)
- tgfb1 (transforming growth factor beta 1): implicated via orthology, IEA based on Tgfb1 (Rno)
- tgfb2: implicated via orthology, IEA based on Tgfb2 (Rno)
- thbd: implicated via orthology, IEA based on THBD (Hsa)
- thbs1: marker via orthology, IEA based on Thbs1 (Rno)
- tlr2: marker via orthology, IEA based on Tlr2 (Rno)
- tnc: marker via orthology, IEA based on Tnc (Rno)
- tnf: implicated via orthology, IEA based on Tnf (Rno)
- tnfrsf1a (TNF receptor superfamily member 1A): marker via orthology, IEA based on Tnfrsf1a (Rno)
- top2a: marker via orthology, IEA based on Top2a (Rno)
- tp53: marker via orthology, IEA based on Tp53 (Rno)
- traf7 (TNF receptor associated factor 7): marker via orthology, IEA based on Traf7 (Rno)
- trpa1: marker via orthology, IEA based on Trpa1 (Rno)
- trpm4: marker via orthology, IEA based on Trpm4 (Rno)
- ulk1: marker via orthology, IEA based on Ulk1 (Rno)
- vegfa: marker via orthology, IEA based on Vegfa (Rno)
- vegfb: marker via orthology, IEA based on Vegfa (Rno)
- vhl: implicated via orthology, IEA based on Vhl (Rno)
- vim: marker via orthology, IEA based on Vim (Rno)
- vwf: marker via orthology, IEA based on Vwf (Rno)
- XB5810166: implicated via orthology, IEA based on Crp (Rno)
- XB5886928: implicated via orthology, IEA based on Crp (Rno)
- xdh: marker via orthology, IEA based on Xdh (Rno)
- xylt1: implicated via orthology, IEA based on Xylt1 (Rno)

Disease: spinal cord disease
Pathologic conditions which feature SPINAL CORD damage or dysfunction, including disorders involving the meninges and perimeningeal spaces surrounding the spinal cord. Traumatic injuries, vascular diseases, infections, and inflammatory/autoimmune processes may affect the spinal cord.
Identifier: DOID:319
Synonyms: Myelopathies; Myelopathy; spinal cord diseases; Spinal Cord Disorder; spinal cord disorders
Parent terms: is a central nervous system disease
Child terms with annotated genes: myelomeningocele (1); spinal muscular atrophy (60); Stiff-Person syndrome (4); myelitis (40); syringomyelia (1); amyotrophic lateral sclerosis (175); Spinal Cord Neoplasms (4); primary cerebellar degeneration (196)
